Organism: Homo sapiens
Source: Human Protein Atlas

Genes (34):
- CRCP (CGRP receptor component)
- POLR1A (RNA polymerase I subunit A)
- POLR1B (RNA polymerase I subunit B)
- POLR1C (RNA polymerase I and III subunit C)
- POLR1D (RNA polymerase I and III subunit D)
- POLR1E (RNA polymerase I subunit E)
- POLR1F (RNA polymerase I subunit F)
- POLR1G (RNA polymerase I subunit G)
- POLR1H (RNA polymerase I subunit H)
- POLR2A (RNA polymerase II subunit A)
- POLR2B (RNA polymerase II subunit B)
- POLR2C (RNA polymerase II subunit C)
- POLR2D (RNA polymerase II subunit D)
- POLR2E (RNA polymerase II, I and III subunit E)
- POLR2F (RNA polymerase II, I and III subunit F)
- POLR2G (RNA polymerase II subunit G)
- POLR2H (RNA polymerase II, I and III subunit H)
- POLR2I (RNA polymerase II subunit I)
- POLR2J (RNA polymerase II subunit J)
- POLR2J2 (RNA polymerase II subunit J2)
- POLR2J3 (RNA polymerase II subunit J3)
- POLR2K (RNA polymerase II, I and III subunit K)
- POLR2L (RNA polymerase II, I and III subunit L)
- POLR2M (RNA polymerase II subunit M)
- POLR3A (RNA polymerase III subunit A)
- POLR3B (RNA polymerase III subunit B)
- POLR3C (RNA polymerase III subunit C)
- POLR3D (RNA polymerase III subunit D)
- POLR3E (RNA polymerase III subunit E)
- POLR3F (RNA polymerase III subunit F)
- POLR3G (RNA polymerase III subunit G)
- POLR3GL (RNA polymerase III subunit GL)
- POLR3H (RNA polymerase III subunit H)
- POLR3K (RNA polymerase III subunit K)

Gene class: RNA polymerase related proteins
